Disease: SBDS-related severe neonatal spondylometaphyseal dysplasia
Species: Homo sapiens
Database: GenCC gene-disease validity submissions
Identifier: MONDO:0850096

Genes (1):
- SBDS (SBDS ribosome maturation factor): supportive (autosomal recessive, Orphanet) PMID:31633310
